# Thecoma

Organism: Homo sapiens
Source: Enrichr library DisGeNET
Set type: genes associated with a disease
Resource: https://www.disgenet.org

Genes (10):
- FOXL1 (forkhead box L1)
- FOXL2 (forkhead box L2)
- GATA4 (GATA binding protein 4)
- GATA6 (GATA binding protein 6)
- INHA (inhibin subunit alpha)
- LHCGR (luteinizing hormone/choriogonadotropin receptor)
- PTCH1 (patched 1)
- STK11 (serine/threonine kinase 11)
- TRIM37 (tripartite motif containing 37)
- ZFPM2 (zinc finger protein, FOG family member 2)
